acetylcholine uptake
Bos taurus, Gene Ontology annotations

The directed movement of acetylcholine into a cell, typically presynaptic neurons or glial cells. Acetylcholine is a major neurotransmitter and neuromodulator both in the central and peripheral nervous systems. It also acts as a paracrine signal in various non-neural tissues.

Identifier: GO:0051630
Synonyms: acetylcholine import
Parent terms: is a acetylcholine transport
Aspect: biological process
Evidence codes: IEA electronic annotation

Genes annotated directly (1):
- SLC18A3 (solute carrier family 18 member A3): involved in, IEA
